# AB hydrolase 1

Organism: Homo sapiens
Source: Enrichr library Pfam InterPro Domains
Set type: genes whose proteins contain a domain or belong to a family
Resource: ftp://ftp.ebi.ac.uk/pub/databases/interpro/

Genes (32):
- EPHX2 (epoxide hydrolase 2)
- ABHD2 (abhydrolase domain containing 2, acylglycerol lipase)
- BPHL (biphenyl hydrolase like)
- ABHD11 (abhydrolase domain containing 11)
- ABHD6 (abhydrolase domain containing 6, acylglycerol lipase)
- EPHX3 (epoxide hydrolase 3)
- ABHD5 (abhydrolase domain containing 5, lysophosphatidic acid acyltransferase)
- SPG21 (SPG21 abhydrolase domain containing, maspardin)
- ABHD8 (abhydrolase domain containing 8)
- LIPM (lipase family member M)
- ABHD13 (abhydrolase domain containing 13)
- ABHD12 (abhydrolase domain containing 12, lysophospholipase)
- SERHL (serine hydrolase like (pseudogene))
- SERHL2 (serine hydrolase like 2)
- MEST (mesoderm specific transcript)
- MGLL (monoglyceride lipase)
- LIPN (lipase family member N)
- IPR000073
- ABHD16B (abhydrolase domain containing 16B)
- ABHD3 (abhydrolase domain containing 3, phospholipase)
- ABHD4 (abhydrolase domain containing 4, N-acyl phospholipase B)
- EPHX4 (epoxide hydrolase 4)
- ABHD17B (abhydrolase domain containing 17B, depalmitoylase)
- LIPA (lipase A, lysosomal acid type)
- ABHD16A (abhydrolase domain containing 16A, phospholipase)
- PPME1 (protein phosphatase methylesterase 1)
- ABHD12B (abhydrolase domain containing 12B)
- LIPK (lipase family member K)
- EPHX1 (epoxide hydrolase 1)
- LIPJ (lipase family member J)
- ABHD10 (abhydrolase domain containing 10, depalmitoylase)
- LIPF (lipase F, gastric type)
